chaperone mediated protein folding requiring cofactor
Homo sapiens, Harmonizome dataset GO Biological Process Annotations

The process of assisting in the correct posttranslational noncovalent assembly of proteins, which is dependent on additional protein cofactors. This process occurs over one or several cycles of nucleotide hydrolysis-dependent binding and release. (Gene Ontology, GO_0051085)

Link: http://amigo.geneontology.org/amigo/term/GO:0051085
Set type: biological process
Association: gene-biological process associations from curated gene annotations
Measurement: association by literature curation

Genes (10):
CD74 DNAJB1 ERO1A HSPA8 HSPH1 TOR1A TOR1B TOR2A TOR3A TOR4A
